GO term: allantoicase activity
Species: Macaca mulatta
Database: Gene Ontology annotations
Description: Catalysis of the reaction: allantoate + H2O = (S)-ureidoglycolate + urea.
Identifier: GO:0004037
Synonyms: allantoine amidinohydrolase activity
Parent terms: is a hydrolase activity, acting on carbon-nitrogen (but not peptide) bonds, in linear amidines
Aspect: molecular function
Evidence codes: IEA electronic annotation

Genes annotated directly (1):
- ALLC (allantoicase): enables, IEA
